# Med23 (mediator complex subunit 23) (part 2 of 2)

Organism: Mus musculus
Source: TFLink, small- and large-scale evidence

Targets, continued:
Mnd1, Sh3bp4, Zfp868, Camkmt, Ccnb2, Ttll5, Nbeal1, Wdr45b, Itga3, Ppp6r1, Pnrc1, Poglut2, Fanca, Snrpb, Calm2, Tmod1, Mia3, Caskin1, Ttc39a, Kiaa0100, Rcbtb1, Api5, Mrps5, Myo9a, Cdh22,
Atp6v0e2, Mrtfa, Creb3l2, Csnk1a1, Trgv6, Hamp2, Kars1, Tnpo1, Nhlrc3, Cdkl3, Sorl1, Satb1, Atp13a1, Igf2bp1, Lrrc23, Rbmx, Atp13a3, Ccdc6, Upk3bl, Bsg, Srsf10, Tbc1d31, Tsen34, Cttnbp2nl, Rbbp6,
Dnaja4, Fam234a, Znhit6, Tmem222, Krtap10-34, Sack1h, Dmpk, Irx6, Dlgap2, Whrn, Txlnb, St13, Snx29, Primpol, Pwwp2a, Gnao1, Myh10, Eya1, Ass1, Sdhaf3, Tmem175, Gnpda1, Polr3h, Btg1, Evi2a,
Ret, Atxn2, Ano7, Eva1b, Tufm, Pklr, Gm21954, Mink1, Rars1, Tap2, Lrrc2, Pofut2, Ugp2, Mri1, Il34, Rnf44, Spice1, Spag5, Hdc, Cacybp, Mxra7, Ccdc127, Ezr, Myo18a, Blcap,
Iqcc, Ddit3, Gap43, Rpl11, Prr16, Hoga1, Borcs6, Rab10, Ntn1, Eif2s2, Rph3a, Sbf1, Abcb4, Foxm1, Aard, Fermt2, Dlc1, Ints9, Tgfb1, Syne4, Tpr, Nudt5, Lhx9, Fbxw7, Med13l,
Zfp946, Nars2, Arhgap42, Aff4, Eed, Sidt2, Disc1, Cd82, Usp4, Mtmr9, Utp25, Hoxd13, Homer3, Rttn, Dpf1, Rgp1, C1s1, Wfdc2, Rbm27, Ptcd2, Cks1brt, Stk38l, Vps53, Elovl1, Ncbp2,
Dnaaf19, Skor1, Fam184a, Birc5, Pip5k1c, Haspin, Tbc1d7, Art1, Emd, Taar5, Ddrgk1, Oard1, Mgat2, Mapk1ip1l, Pgbd5, Clk1, Golph3, Wfdc3, B4galt2, Dnah12, Slco2b1, Med6, Tysnd1, Cenpu, Atxn7l3,
Eci1, Pcdhb17, Cyp11b2, Cenpb, Tln1, Ap3s2, Traj29, Slain2, Rufy1, Ndufaf6, Stard5, Alcam, Ncaph, Slc24a3, Acer2, Ttc9b, Dlat, Syt12, Uqcc1, Uqcrb, Ikzf5, Gsx1, Dus2, Coa5, Sh3tc1,
Bag6, Rpl9, Gm21834, Pigk, Prkcd, Cd2ap, Lmnb2, Grsf1, Etv1, Ptch1, Msl3, Rhot2, Sf3b6, Rgs4, Pla2g4e, Arhgap26, Pgm2l1, Arsg, Tmem86a, Ap1g1, Taf10, Gtf2i, Traj2, Rpl37, Ctsl,
Pstpip1, Med13, Gale, Polr2f, Tnfsf12, Trim13, Trim10, Myo10, Smg7, Tssk1b, Tmem270, Siah3, Htr5a, Pcdhga12, Utp4, Rab11fip3, Prkca, Kcnb2, Zfhx4, Ubr4, Gtf2f1, Gtf2h1, Cox14, Rangrf, Defb26,
Pfdn2, Lin7b, Abt1, Aimp1, Carm1, Cyp26a1, Rnf39, Sec31a, Snap29, Arl16, Sema6d, Eml4, Mrgpra6, Tdrp, Pdhb, Uspl1, Neurod2, Dazl, Shcbp1, Lypd1, Rnf130, Ccdc110, Ppm1e, Ncaph2, Cox6b2,
Ap5s1, Ndst3, Dnah17, Rora, Lrrc63, Aldh1a3, Folr1, Ctdsp1, Lipt2, Pign, Ptk7, Tanc1, Ly86, Alkbh3, Dgkz, Aurkb, Olfm1, Vsig10, Kcmf1, Phf2, Kctd19, Ermp1, Pon3, Cped1, Ambp,
Zfp9, Celf6, Prc1, Irf5, Tdrd12, Tafa5, Ascc2, Agrn, Ptk6, Ptpn13, Prelid3b, Plekha4, Pcdha2, Nptn, Rbm7, Cnot1, Zyg11a, Tspan17, Szt2, Pals1, Cpd, Insm1, Dst, Brca2, Herpud2,
Ttll8, Serinc1, Rreb1, Mrps6, Bpifc, Kat6a, Pmp2, Nfkbid, Ap1g2, Ppp6r3, Cdk4, Rela, Tmem205, Phf20, Adck5, Arhgap9, Kalrn, Elp5, Kmt2e, Rfx5, Galr3, Deaf1, Vps28, Polr2a, Barhl1,
Sppl3, Mrpl30, Bscl2, Hdac1, Fbxw17, Zmynd8, Msx3, Mab21l3, Slc60a1, Sema6a, Naa20, Anp32a, Cops3, Obi1, Inpp4b, Iqank1, Wdr24, Aadat, Phb2, Abhd16b, Odaph, Ptp4a2, Gpn1, Tomt, Mcoln1,
Pcyox1, Angpt2, Mocs3, Acad12, Arf2, Rarg, Tab3, Rbm4b, Agpat3, Lonrf1, Ints11, Myo1c, Ak4, Fbl, Homer1, Syde2, Brap, Prss36, Ginm1, Ncapg, Ano6, Stx18, Zfp639, Axin2, Zc3h12a,
Cln3, Serp1, Ttr, Mtmr4, Atl1, Birc3, Frs3, Scarb1, Slc7a9, Polr3c, Zbtb14, Elp4, Nhsl1, Usp28, Rev3l, Mtnr1b, Cep162, P2rx3, Clec2d, Nras, Gm11168, Ccdc50, 9530068E07Rik, Mroh9, Scai,
Elovl2, Ube2e1, Rps20, Ect2, Naa35, Hmbs, Mpdu1, Espnl, Zfp459, Washc5, Mtor, Ralgds, Zcchc8, Fcmr, Rassf2, Cdkn1b, Armcx5, Gpx4, Ube2g2, Cox7b, Ngrn, Capzb, Naif1, Nme9, Slx9,
Ttc23, Pdzrn3, Gpx1, Lgi1, Pmp22, Nphp3, Copa, Heg1, Tmcc3, Zfp992, Grb10, Sod2, Tsg101, Klf9, Tppp3, Zfp995, Gm20662, Ints3, Ikzf2, Dhx29, Kcnc4, P4ha2, Zbtb1, Ddb1, Mchr1,
Wdr83, Nup42, Sft2d1, Ninl, Fgf10, Tcl1b5, Msc, Agtrap, Eif6, Fau, Btf3, Hnrnpu, Sfi1, Rims3, Vat1l, Xpnpep3, Ppdpf, Sema4g, Nog, Slc19a1, Sez6, Fsd1l, Hes1, Mlst8, Padi2,
Ly6g6f, Phtf2, Zfp663, Slc49a4, Exoc3l, Six4, Ube2e3, Slc34a3, Zfp652, Rpl7a, Plppr4, Arpp21, Cep41, Mme, Txlng, Il33, Gabbr2, Tmem91, Kbtbd3, Psmb3, Pfkl, Bahd1, Hoxc10, Zbtb12, Scn3b,
Mettl15, Ndufc2, Cited2, Zeb2, Setd2, Ing3, Polr3gl, Ddr1, Cpn1, Iffo2, Klhl20, Cd1d1, Gm10719, Klhl36, Evi2b, Tfpt, Bltp3a, Nyap2, Fn1, Dhcr7, Islr2, Brsk1, Nipsnap2, Vps26b, Arhgef10l,
Abhd17a, Kcnk15, F11, Krt87, Yap1, Iglj2, Tmf1, Midn, Mysm1, Ilf2, Nampt, Ppa2, Scamp3, Ldlr, Gm10715, Hsf2, Nup35, Prdm4, Dynlt1, Ogg1, Bcan, Rxfp2, Cpz, Nucks1, Tmem14a,
Gart, Xirp1, Ipmk, Sptan1, Gm10720, Unc5cl, Rad17, Tmem80, Spg7, Cfap46, Eif2b3, Irf9, Tmem212, Kif24, Prdm1, Ccl11, Mpdz, Exoc6, Zmym2, Nectin2, Hnrnpd, Umps, Nit2, Gm49486, Ndel1,
Leprot, Kiz, Trf, Tbc1d15, Ppp2r1b, Nifk, Palb2, Atpaf1, Tmcc1, Tcf7l2, Nrbp1, Sdr9c7, Msantd3, Atp1b1, H2bc22, Gm21411, Ltbp4, Macf1, Rnf139, Nrde2, Gpr173, Als2cl, Mff, Astl, En1,
Dtwd2, Polrmt, Xntrpc, Pelo, Mat2b, Ly6g6d, Slc7a2, Stau1, Fgf20, Rhoa, Tmed1, Ehd1, Usp21, Hrnr, Slc6a9, Tsr2, Ggact, Rpl39, Prr5l, Pdcl, Hras, Rps23rg1, Kcnj9, Oga, Pcbp4,
Cdc27, Crtc3, H2ac13, Kat2a, Klf2, Morf4l1, Phf12, Csn1s2a, Ankrd11, Stmn1, Pold2, Ptpn3, Selenon, Spout1, Epb41, Ttc39b, Cdh26, Serpinh1, Spred3, Cog1, Prpf38a, Plxdc2, Cdpf1, Plppr5, Sptbn4,
Doc2b, Ercc1, Gramd2a, Cdip1, Txk, Sult2b1, Casr, Bivm, Manba, Mef2c, Med16, Aplp2, Rbms1, Prss33, Lpin2, Gm16253, Ppil3, Lrrfip2, H1f5, Gm42688, Nrxn2, Chst14, Nfya, Arhgap10, Hoxd3,
Fhip1a, Xcr1, Vpreb3, Tmem40, Nod1, Mmgt2, Hscb, Cry1, Cul9, Ewsr1, Fem1b, Tomm6, Espn, Ubd, Tmcc2, Mtmr3, Acsl6, Mrnip, Prr12, Zfp607b, Slc15a3, Mafg, Cacna2d2, Eno1, Cc2d1a,
Rapgef6, Coq9, Ccnl1, Itgb1, Filip1l, Paqr6, Uggt2, Gapdh, Cenph, Mybbp1a, BC048507, Or4c116, Tmed7, Sema4d, Pacsin3, Hecw2, Pdlim7, Sh3bp1, Pfdn5, Zfp326, Rpl18, Kdm2b, Gsta2, Aldh18a1, Slc48a1,
Meis2, Tnfrsf12a, Smarca4, Zfp958, Dcakd, Dcun1d4, C730034F03Rik, Wdr95, Zfp628, Lsm14b, Vwa5b1, Rab42, Ercc5, Trim28, Nae1, Nup88, Msh5, Rngtt, Ppp3ca, Cd68, Rbfox3, Fdx2, Alkbh7, Asb16, Slc6a19,
Ahcyl2, Rnf115, Vps51, Btbd2, Dyrk1b, Dcaf10, Pgs1, Polg, Bnipl, Maf1, Becn1, Lrrc56, Hsd17b6, Cacnb1, Srgap1, Notch1, Zc3h11a, Mars1, Acadsb, Reep6, A730071L15Rik, Ctdnep1, Alpl, Llgl1, Lrrk1,
Rbm20, 1700069L16Rik, Ppp1r9a, Sumo1, Tfpi, Lgals3, Gabra6, Dsg2, Msln, Sucla2, Gemin4, Stau2, Slc23a1, Spata24, Tm9sf4, Ttc19, Timm23, Lzts2, Cand1, Cptp, Cacna1s, Hlf, Tpp2, Cacna1g, Mmel1,
Hsd17b14, Rps19, Rad51ap1, Nf2, Ywhah, Ptch2, Rpap1, Tnfaip8l2, Rpain, Megf10, Mzt2, St3gal2, Top1, Nr4a2, Ak6, Mmab, 4933427D14Rik, Wscd1, Prss42, Inpp5a, Rnf122, Lce1c, Tmem171, Pop4, Zfp532,
Naa50, Ctxnd1, Amigo3, Plcb3, Snrpd1, Egr1, Pbrm1, Sumo3, Defb30, Cap1, Dbnl, Ctsb, Nr2c1, Ankrd42, Brme1, Arih2, Sall4, Wrn, Atp6v1a, Tmem82, Cnppd1, Or2t48, Smarcc1, Lsmem1, Inka1,
Mtch1, L3mbtl2, Ero1a, Dnajb2, Dpp6, Kcp, Gtf3c3, Psmd9, Rps6ka3, Fsbp, Phldb1, Hivep2, Fam117b, Irgm2, Prkcb, Fam110b, Pttg1, Zfp141, Timcc, Dap3, Atic, Mtss1, Klhl26, Gpsm3, Disp3,
Cenpv, Alad, Incenp, Wrap53, Gtf2h3, Akap11, Gaa, St3gal3, Sipa1l3, Gldc, Inhbc, Tlcd3a, Med12, Eif3d, Dpy30, Tpd52, Aldoa, Otud4, Baiap2l2, Gse1, Lyplal1, Tfeb, Gpc1, Prkar2b, Dusp13,
Cbx1, Rgma, Slf2, Cep55, Gm37988, Large2, Gls2, Them7, Arhgef18, Smyd5, Ncor2, Twf1, Usp9x, Sarm1, Shoc2, Dnajc24, Trim68, Fam20a, Camkv, Ciapin1, Bnip1, Atp8b2, Plpp5, Asb3, Nprl2,
Rbl1, Dennd2a, Tmem87b, Hdac5, Dkkl1, Mtnd3, Chia1, Rrp1b, Rfc2, Slc6a3, Nkx6-2, Fip1l1, Pum1, Chmp3, Slc16a3, Gamt, Cyb561, Suox, Gatad2a, Carhsp1, Atp1a1, Ctcf, Abitram, Enc1, Pde4a,
Podxl2, Dbn1, Prr35, Nop14, Zfp1005, Ppp3cb, Gm11110, Ptp4a1, Eloa, Srrm1, Usp19, Vwa3b, Uchl1, Tmem242, Lrrc47, Tent5a, Cfap45, Egfl7, Rpl36a, Cops6, Ntmt1, Hapln1, Pafah2, Pkp4, Ndrg3,
Sh2d2a, Ppp2r2b, Ephx1, Gpr137, Kin, Lmntd1, Zbtb8a, Vangl1, Fmc1, Fn3krp, Smg1, P3h3, Sbk2, Exoc3, Cpne5, Nckap5, Atxn7l2, Spring1, Ssc4d, Garre1, Sema4b, Nexmif, Sgk3, Ighv1-74, Copg1,
Sapcd2, Czib, Dhx30, Tpra1, Zfp408, Nfxl1, Pdk2, 2810408A11Rik, Zfp169, Tmem265, Gpat2, Tdpoz3, Akap1, Mtch2, Tbc1d32, Prpf8, Cdhr4, Cmc1, Mast1, Enpp5, Serpinb9c, Rpa1, Elovl4, Ttc17, Acy3,
Trmt1, Abca15, Cfap251, Rad9b, Cyp2s1, Polr1d, Sdr39u1, Zfp518a, Zyx, Dnase1, Slc35e2, Amer2, Scd4, 1810024B03Rik, Pla2g2f, Ttc16, Npr3, Hspd1, Zmynd11, Bcl6b, Rps14, Mknk1, Pank2, Txlna, Ptp4a3,
Bsdc1, Tbc1d10a, Map4k5, Mrps11, Mcm7, Dand5, H4c1, Hspa5, Vgll4, Cbr3, Znhit1, Ankrd44, 4930519G04Rik, Cenpn, 4930507D05Rik, Gpr75, Dnajc11, Ube2n, Stk25, Apobr, Kif19b, Derpc, Zscan12, Pafah1b3, Lnx1,
Tspan15, Pla2r1, Adamts14, Triml2, Dnm3, Lrrc78, Vsx1, Fasl, Ect2l, Bbs9, Brsk2, Gm9955, Carf, Grb7, Brat1, Zc3h6, Myl1, Mblac1, Gramd1a, Lyar, Puf60, Tmub2, Adamtsl3, Arfgef1, Rpp25,
Serhl, Arhgap1, Trbv31, Actl6a, Edrf1, Chpt1, Mllt6, Zim1, Blvra, Tsr3, Dcun1d3, Esrrg, Cfl1, Focad, Padi3, Ghr, Msi2, Cyp2b10, Ranbp9, Ptpn6, P2rx1, Tnfsfm13, Prss30, Dnmt3b, Cilk1,
Mrpl49, St6galnac4, Fry, Rsph10b, Kif5c, Jam2, Gspt1, Foxn4, Pknox2, Acap3, Acbd3, Arhgap12, Camsap1, Rps15, Nedd4, Arid4b, Ptpre, Dusp12, Klhdc8b, B3gnt5, Tmprss12, Mettl26, Rgs7, Bltp1, Hs6st1,
Cdc23, Tor1aip2, Cers6, Eif4b, Jdp2, Drosha, Rabggta, Srsf9, Ppp2r3a, Sdcbp, Hoxc12, Sdhaf2, Slc39a14, Exoc1, Rxrb, Ptbp3, Clip1, Angel1, Desi1, Pten, Ncbp2as2, Ints13, Prss48, Cpeb3, Fads6,
Ptk2, B3galnt2, Gnas, Cbx6, Slc2a1, Med1, Nfrkb, Rfesd, Atox1, Ipo13, Sart3, Ube2q1, Nelfcd, Ctdspl, Ufsp1, Spsb1, Septin2, Ptrh1, Ticam2, Rrm2, Cd24a, Popdc2, Tcf19, Ppp2r1a, Hsdl1,
Syk, Rnf26, Tiam1, Cd209d, Pcdh12, Tmem97, Traip, Idh2, Kctd5, Mettl3, Tlcd1, Col6a1, Tor1b, Cfap20, Cd52, Dld, Rwdd4a, Crxos, Sh3gl3, Cfap97, Sirt3, Tsen15, Lemd2, Smim1, Mrps18c,
Slc44a1, Cyp51, Gtf2ird1, Ccdc112, Gm10941, Ticrr, Pias2, Gm867, Pax3, Mob3c, Castor2, Pcdh15, Aig1, Ipo7, Mvb12b, Gng12, Rccd1, Capn10, Gapvd1, Zdhhc3, Rubcn, Vwc2, Robo2, Zfp473, Fmn2,
Slc2a9, Rnf126, Jarid2, Cenps, Or1r1, Mipol1, Tamm41, Exoc6b, Lrsam1, Vps4b, Rpl6, Ppt2, Ankrd40cl, Ptges2, Mrpl37, Kctd15, Trap1, Ube3b, Cnih3, Mapk1, Dnah11, Rdh9, Dyrk3, Lce1b, Cdk18,
Dnajc8, Sstr2, Stx12, Serinc2, Zfp429, Csta1, Farp2, Cc2d1b, Prrc2b, Irag1, Crybb3, Dut, Zfp182, Arl14ep, Stat6, Igfals, Cyth2, Uba52, Trim59, Rhbdd1, Otub1, Hoxb4, Lsm7, Adprh, Epha8,
Senp6, Zfp867, Sult1c2, Ankib1, Dusp5, Hnrnpr, Tdpoz8, Ets1, Cpped1, Hsdl2, Nr1h3, Hip1, Ubl5, Cdc42bpa, Arl6, Cirbp, Hnrnpf, Zfp707, Thbs3, Slc38a2, Nppc, Heatr3, Prkce, Hs3st3b1, Neil1,
Ube3a, Cyp4f18, Aga, Acyp1, Rbck1, Zscan22, Glipr1, Net1, Jkamp, Mtnd5, Ccl17, Mpnd, Grin1, Slc25a4, Trpv2, Tars2, C1rb, Napa, Bcr, Spata7, Lrrc58, Ttc7b, Gsto2, Cacna1e, Pir,
Unk, Morc3, Ube2d1, Map4, Rnf185, Dgka, Mapk9, Arid5b, Lhfpl6, Mapre2, Ykt6, Krit1, Kcng1, Zfp106, Capns1, C1qtnf7, Pyroxd1, Fbxl19, Otop1, Calm1, Plcb2, Larp4, Rad51d, Depdc1b, Cdkl4,
Ighmbp2, Tra2b, Ang2, Zbtb17, H2ac23, Dnah14, Rplp0, Rad1, Yif1b, Pcdhga11, Gnb3, Ubald1, Hsd17b8, Syngr2, Tmod2, Pgap2, Smarcad1, Dsp, Vezt, Cox7a1, Fbxw11, Tmprss5, Macroh2a1, Ccna2, Otud3,
Ece1, Dlgap4, Fhdc1, Vamp9, Chkb, Stam2, Cimip2a, Kif21b, Zfr2, Rhbdd2, Mroh8, Fpgs, Morc2b, Tlnrd1, Wdr44, Kctd2, Fbxo17, Rnf225, Ndufaf3, Tdrd3, Ankrd50, Slc4a4, Gls, Slc47a1, Aars2,
Ghdc, Gpr20, Id3, Ropn1, Hspa4, Dpf3, Slc38a10, Angptl4, Arfrp1, Ccdc150, Tsc22d4, Kif19a, Gbgt1, Cimip2b, Abcb9, Fmo2, Fgfr2, Crlf1, Sh2b2, Zfp236, Art4, Fkbp5, Cacfd1, Atg16l2, Ifitm5,
Mrpl19, Vps37d, Zfp36l1, Abcb10, Colec12, Ctps1, Tfam, Zfp365, Tsc22d2, Bcas3, Ribc1, Fbxl3, Socs2, Zfp715, Parl, Mta3, Prr14, Rpl7, Zfp770, 3110018I06Rik, Rnf144b, Trim26, Mid2, Nsmce4a, Crtap,
Npdc1, Irak2, Fgf18, Zfp212, Satb2, Zfp488, Coasy, Fbxw4, Nosip, Daam1, Tmem267, Itsn1, Traf7, Tm4sf5, Mkx, Ercc6, Nmbr, Tmem132c, Smn1, Atad2, Zfp748, Prpf31, Ddx31, Nudcd2, Ush2a,
Arrdc1, Ppil1, Psmb9, Ranbp1, Map4k2, Klf7, Dcbld1, Tbc1d10b, Nob1, Ubfd1, Hnrnpa3, Adam19, Serpinb6a, Dmbx1, Dapk1, Atp6v1g2, C1ql3, Arhgef2, Ipo4, Vwf, Faf1, Arf4, Mettl27, Xpa, Zfp664,
Cdcp1, Cdc25a, Hat1, Slc44a4, Miga1, Izumo2, Hgs, Ldoc1, Ccdc106, Frmpd1, Elavl2, Terf2ip, Mapk8ip3, Aven, Cela3b, Tfrc, Resf1, Atp5pd, Fbxo22, Prkacb, Galnt10, Baz1a, Slc25a51, 4930447C04Rik, Fam20c,
Rfx2, Narf, Mfap5, Zfp444, Dhrs3, Sqor, Fuca1, Kctd12, Adprs, Slc35a1, Psd4, Tlr6, Abcb1b, Banf1, Sh3bp5, Arvcf, Slc35e4, Trp53bp1, Hoxb7, Pop7, Dennd4b, Fiz1, Ppip5k2, Zfp74, Or8k3b,
Tet2, Nherf1, Fut8, Clasp2, Vma21, Kpna2, Slc30a1, Usp16, 2310061I04Rik, Stx2, B4galt3, Cdk13, Map3k5, Kat14, Tor1aip1, Tmem253, Sclt1, Tmem37, Gm10203, Cstf3, Kcnh7, Ccnb1, Mvk, Tmem125, Slc31a2,
Armc6, Neb, Atp5f1c, Shb, Hivep3, Atp6v0b, Crebl2, Pex16, Zfp781a, Pnliprp2, Adam15, Soat1, Apaf1, Rab8b, Cpeb2, Bmp10, Gpn3, Gm10300, Fam216a, B4gat1, Chdh, Emg1, Hspb9, Atp5f1a, Lpar2,
Pclo, Ggta1, Edn1, Srp72, Adgrf3, Plekhm1, Lysmd3, Dynlt4, Echdc2, Apold1, Clpp, Memo1, Sncg, Ehmt2, Ngb, Gpr35, Stard7, Wdr73, Dnajc7, Ubl3, Noc2l, Adamtsl1, Rbm25, Crx, Pwp1,
Fbxo27, Gorasp2, Efcab7, Retreg2, Rnf207, Scaf8, Gm6034, Pcbp1, Iqcm, Sec11c, Lca5, Ercc3, Rimbp2, Sbk1, Sgk1, Azin1, Pkd1l1, Pmf1, Wfdc18, Rusc2, Uts2, Aasdh, Dpagt1, Acvr2b, Or5a3,
Rbm3, Slco4a1, Trdv2-2, Sec61a1, Rock1, Slc8b1, Grap, Ephb4, Sf3b3, Pemt, Gtpbp2, Yae1d1, Bicdl1, Pipox, Ftsj3, Fbxo40, Sohlh2, Ssbp4, Atp1b3, Acsl5, Hnrnpa1, Eif3f, Mbd6, Mlec, Ctsa,
Phlda1, Slc9a5, Col7a1, Ccnk, Rin2, Avpr1a, Pik3ca, Coq4, Spata2l, Mrpl46, Dmac2, Zmym5, Tnfaip2, Klhdc10, Nanog, Rgs12, Ska2, Limk1, Bag1, Kntc1, Ddt, Tmx2, Zbtb46, C2, Vwa8,
Tm7sf3, Dennd1b, Gnb1, Tshz3, Flot2, Fbxl16, Bbs10, Samd9l, Ndufa13, Arrb2, Itga6, Elmod2, Golga3, Nek2, Ildr1, Sh2b3, Ccr10, Ptpn18, Smagp, Eef1d, Tgtp2, Ankrd17, Syngr3, Zfp598, Paxbp1,
Ltbp2, Majin, Gtf3c5, Tle4, Dhcr24, Adam22, Esp8, Klf13, Kctd9, Ndst4, Dhdds, Bace2, Mrps10, Suv39h2, Hdac11, Gucd1, Pyroxd2, Mcts2, Hnrnpl, Kcnj6, Sobp, Vps26c, Kif1b, Elapor1, Ganab,
Grpel2, Hax1, Inafm2, Gatd1, Pla2g10, Agpat4, Bcl9l, Zbtb25, Lin9, Smg5, Csf3r, Usp37, Ctnna1, Gtf2a1l, Pole, Pusl1, Ghrh, Rab39a, Isg20, Gypa, Srrm2, Misp, Synpo, Zfp691, Myc,
Pde8b, Insyn2a, Slc39a1, Chfr, Acss1, Rec8, Fdxr, Npepps, Aurkc, Clip2, Zkscan1, Cyp3a11, Sh3bp2, Tbc1d1, Mrps7, Tbcd, Spesp1, Ttyh1, Pcyt2, E2f7, Dnaja1, Dnajb14, Josd1, Eral1, Necap1,
Susd1, Asb2, Ift70b, Mydgf, Dlg1, Zfp638, Phkg1, Surf2, Cdsn, Anapc10, Pard3b, Apon, Fgf9, Otud7b, Tal2, Psma3, Rnf220, Pex12, Chac1, Wdr6, Aldh2, Dcdc2b, Xpot, Rpn1, Ascc1,
Mogat2, Tstd2, Brix1, Capza1, Gstm4, Gskip, Slc35b4, Rbm33, Cadm2, Trmt44, Sec13, Runx1t1, Myorg, Sanbr, Ppp1r14d, Tcea3, Ube2j2, Stk33, Kcnab2, Abca1, Fbxo24, Apip, Eloc, Mre11a, Mapk7,
Mboat7, Cldnd1, Marveld1, Tubgcp3, Gtpbp4, Pcdh1, Arhgef7, Prrc2c, Brd4, Sbk3, Ptprd, Tfdp1, Dnai2, Wdr81, Cep44, Mbd4, Abcc5, Lrfn4, D330020A13Rik, H2-Oa, Pias4, Zcchc3, Adck2, Gpr108, Nhp2,
Mro, Prepl, Ankrd63, Aptx, Shisa2, Supv3l1, Jade1, Clta, Ftl1, Taf3, Cxxc4, Or2a5, Pnrc2, Slc9a8, Rps23, Prkab2, Tmem156, Mrpl39, Ostm1, Rmnd1, Rapgef1, Ccdc162, Panx2, D430019H16Rik, Hps1,
Pltp, Srsf1, Mxi1, Cryab, Tpm2, Flt3, Smim20, Myrf, Ptdss2, Pym1, Prdx1, Cd1d2, Clint1, Ccdc30, Urgcp, Rhoq, Sacs, Man2b2, Acp7, Pcyt1b, Dolpp1, Npr1, Whr1, Phax, Ppp4r3a,
Fbxl12, Asic3, Dlx4, Patl2, Slx4, Mapk11, Vhl, Arl6ip1, Mtnd1, Erlin1, Ncln, Dgat1, Trp53i11, Acacb, Nudt4, Rnf149, Slc35a4, Zfp788, 3110070M22Rik, Caprin1, Mad2l2, Wfdc15a, Nipa2, Anapc7, Smad7,
Sulf2, Aadac, Alms1, Dusp3, Raph1, Cacna1a, Inhbb, Ern1, Dusp7, Rnaseh2a, Mog, Foxp4, Fbxo15, P4htm, Sox6, Dhx40, Vwa3a, Ccdc34, Gpc5, Nfib, Slc7a1, Kmt5c, Arhgef19, Cyp2ab1, Slc35a3,
Lrrc3, Prss27, H3c2, Gbx2, Dpp3, Cacnb4, Cyb5a, H2-Q10, Txndc17, Twist1, Nfix, Eps15, Mtcl2, Bcl9, Tmem219, Hs3st6, Khdc3, Tfip11, Wsb2, Soat2, Cox20, Tex9, Flvcr1, B930094E09Rik, Tmem39a,
Rgs9, Rabep2, Adipor1, Tpgs2, Ltf, Srgap3, Selplg, Zfp24, Gatb, Hexim1, Zfp82, Dnai1, Zfp553, Gm28557, Poldip3, Bloc1s6, Tbx15, Tmed9, Mis18bp1, Zfp1, Vegfa, Dlg3, Coq5, Igf1, Itm2b,
Cenpk, Reck, Ephb3, Mmp25, Spdef, Prtg, Iscu, Mphosph10, Dctn4, Arsa, Defb4, Fam78b, Dok5, Gab1, Cggbp1, Appbp2, Blzf1, Cdon, Styk1, Lgr4, Birc6, Spire1, Rps3, Dedd, Gm6658,
Cldn6, Tm9sf1, Mthfr, Marchf10, Krt86, Pcsk1, Plch2, Nsmf, Trav8d-2, Serpina1f, Gm17535, Pacsin1, Cr1l, Pygo2, Lap3, Them4, Ccdc40, Cdkl2, Hand2, Dock7, Ylpm1, Arhgap19, Mcl1, Bcl7a, Cep250,
Gusb, Ccm2l, Gm19345, Mesd, Rnf24, Mtbp, Rheb, Selenos, Pgd, Mmp15, Pop1, Zfp7, Mrps33, Tnnc1, Ddias, Trappc6b, Odf4, Trim45, Itga8, Srfbp1, Pepd, Slc61a1, Spam1, Tcp1, Ube2m,
Fbp1, Guca1a, Ccng1, Rpn2, Atp5mg, Pcnx1, Gck, Rexo1, Klhdc4, Hnrnph1, Sgce, Gfpt1, Gm5444, Ube3d, Apbb1ip, Chd8, Arl15, Ankrd40, Gprc5c, B230307C23Rik, Erich3, H2-T22, Plekhg2, Zcchc17, Ddx10,
Cd9, Tprn, Atp8b4, Lrrn4, Eftud2, Arhgef6, Trpm3, Morn4, Fer1l5, Nme7, Fam13b, Bcam, Helz, Acot7, Fads2, Brwd1, Ypel2, Dalrd3, Tmem231, Zc3hav1, Rev1, Slc41a1, Xylt2, Mtg2, Krt71,
Eif2ak3, Hmgcs1, Macrod2, Smndc1, Afap1, Brpf3, Psen2, Epor, Trabd, 3110001I22Rik, Abtb2, Eif1, Pik3r4, Zfpl1, Klhl3, Zbtb32, Trim14, Nfkbia, Rpf1, Man2a1, Prrg4, Myl12b, Swt1, Hdgf, Hcn4,
Cbx7, Grk3, Slc25a53, Ifitm2, Ndufs2, Vps37a, Ccdc12, Trim69, Clptm1, Cdk12, Srd5a2, Nlrx1, Ifi214, Psme2, Kcnj4, Slc7a7, Syt3, Eef1b2, Ccdc88c, Zmat3, Ergic3, Itgb5, Ttc27, Nufip2, Ark2n,
Chi3l1, Cnn3, Tnnt3, Lsg1, Abcb7, Rnf4, Mms19, Scap, Pdcd11, Dok2, Insig2, Pik3c2g, Rps28, Rasd1, Zfp746, Mast2, Rgs17, Jmjd4, Ndrg4, Pigu, Zfp423, Ntn3, Ccne2, Ptbp1, Rab40c,
Trmt2a, Col4a3, Rbks, Akap9, Ap2a2, Dnajc1, G3bp2, Tmem140, Vps35l, Schip1, Snrnp200, Tecta, Zfp866, Ppwd1, Trav8d-1, Tcf3, Tob1, Sptssa, Tbkbp1, Sf3b1, Rab11a, Rapgef3, Relch, Yars1, Blmh,
Setd3, Uqcc3, Mb21d2, Cdk5, Vmn1r175, Ankrd10, R3hcc1l, Postn, Plscr3, R3hdml, Neurl4, Becn2, Vps29, Slc12a5, Rab11b, Metap2, Btbd16, Slc39a7, Tnfrsf19, Gga1, H2bc21, Lpar5, Nup85, Mcu, Pcmt1,
Kif2a, Ferry3, Gpc6, Psmb11, Dennd4c, Ap1m1, Pum2, Cdk6, Pgghg, Champ1, Usp32, Abhd5, Abhd3, Commd8, Ms4a18, Nos1ap, Rab23, Nr0b1, Trip12, Zfhx3, Srsf5, Adgrv1, Zfp420, Clcn7, E2f5,
Nit1, Sptlc2, Lcp1, Gtf2h2, Treml4, Ada, Esrra, Mvb12a, Mtx1, Aif1l, Scnm1, 1700010I14Rik, Pear1, Rmi1, Nab1, Rps6ka1, Chmp2b, Egr2, Tnfrsf1a, Rpl23a, Cadps, Dysf, Nek10, Tulp2, Wtip,
Clic1, Zfp428, Gjb3, Dap, Nol4l, Polr2h, Arid5a, Etl4, E2f3, Cbln2, Itga2b, Frg2f1, Chuk, Agps, Bst2, Entpd7, Cad, Cipc, Pet117, Gjd4, Cpne8, Pfdn4, Klhl35, Zfp998, Lgr6,
Tssc4, Trappc2b, Phxr4, Abcg4, Ripk4, Kit, Edc4, Cox19, Prss12, Itgb6, Gpr33, Timm29, Eif1ad7, Mllt10, Acss2, Mybl2, Dpys, Usp6nl, Cacng6, Spag7, Abcg1, Cep120, Muc13, Cldn1, Crls1,
Ing4, Ran, Gnaq, Tmeff1, Ncf1, Eif4e2, Tgm2, Marveld3, Cdk9, Plekhm3, Prkaa1, Hpn, Acvrl1, Dnajc14, Glis2, Zic5, Ciao2b, Arhgef16, Myg1, Foxred2, Zranb2, Aggf1, Taf6l, Swsap1, Meis3,
Dpysl5, Lhfpl5, Stap2, Acsl4, Pdia2, Uhrf2, Rab13, Ttll4, Lamc2, Tgtp1, Nexn, Pate2, Fancl, Ppp1r15a, Atp5f1b, Phf13, Cpt1b, Pot1a, Fam76a, Ptgr2, Mrps12, Grxcr1, Pdss2, Tmbim6, Ints7,
Vps54, Icmt, Tpm1, Trim66, Glp1r, Polr1b, Tmsb4x, Nubpl, Samtor, Dnaja2, Ybx1, Zgpat, Atad1, Rprd1a, 8030474K03Rik, Creb3, Polr2d, Zfp853, Gpn2, Lrguk, Ddx21, Stag1, Faxc, Zbtb11, Htr1f,
Agrp, D7Ertd443e, Agl, Bcdin3d, Cat, Auts2, Grn, Osbpl9, Slc20a2, Rnf10, Qdpr, Wnt5a, Slc26a7, Nid2, Sfswap, Ankrd13c, Grm4, Oxr1, Rbis, Uchl3, Klf3, Grm8, Galnt6, Wrap73, Rnft2,
Dcun1d1, Rexo5, Gm29394, Paqr8, Ube2k, Calcr, Tox3, Fam13c, Selenom, Rrp15, Derl1, Sike1, Pnpla1, Pithd1, Cdc16, Odf2, Cutc, Siae, Lrch4, Scand1, Or2t47, Zbtb34, Idh3b, Ly6g6c, Prpf40b,
Gna15, Phyhipl, Zfp960, Rdh10, Fkbp10, Slc28a2b, Spryd7, Slc1a6, Rbm5, Tax1bp3, Srebf1, Duxf3, Fbxo34, Msrb2, Zbtb7a, Mif4gd, Slco3a1, Zfp292, Mastl, Ubqln4, Ep400, Recql5, Snx27, Sec23b, Eif2b1,
Slc27a3, Zmynd12, Gdf3, Dusp15, Kat2b, Tpm3, Irag2, Or51q1c, Or52b3, Irgm1, Aen, Clec12a, Rbm17, Zc2hc1c, Ift88, Gpatch3, Myl4, Hnrnpk, Pde3a, Tm2d3, Fndc1, Tbc1d20, Map7, P3h2, Kazn,
Chst2, Slc14a2, Pde4dip, Mrpl52, Nek8, Eif4e1b, Armc10, Zfp267, Nrgn, Clec2l, Zc3h7a, Synm, Eif4a1, Mrpl18, Fancd2os, Mettl17, Ilf3, Atf7ip, Pou2f1, Abtb1, Dnajb5, Erap1, Kcnmb1, Ggct, Smtn,
Cep57l1, Hjurp, Tdh, Mars2, Cct8, Irf7, Dram2, Atp6v1b2, Vegfc, Ccdc42, Itpka, Alox5ap, Eif2s3x, Trmt61a, Tyro3, Rasgrp2, Calm3, Zfr, Prim2, Nop56, Mettl6, Man2c1, Nolc1, Stoml1, Scgb1c1,
Zpr1, Zhx1, Gltp, Minar2, Ikbkb, Cntrl, Cpsf6, Paics, Il15ra, Prr5, Dhx58
